Organism: Homo sapiens
Source: miEAA, miRTarBase mature

microRNAs (2):
hsa-let-7e-5p, hsa-miR-335-5p

microRNA set: SHANK1
